Organism: Mus musculus
Source: miEAA, miRWalk GO mature

microRNAs (9):
mmu-miR-124-3p mmu-miR-15a-5p mmu-miR-1a-3p mmu-miR-223-3p mmu-miR-301b-3p mmu-miR-30e-5p mmu-miR-324-3p mmu-miR-362-5p mmu-miR-758-3p

microRNA set: GO0016235 aggresome
